PXDC1
Homo sapiens, miEAA, miRTarBase mature

microRNAs (23):
hsa-miR-4296, hsa-miR-939-5p, hsa-miR-1207-5p, hsa-miR-6827-5p, hsa-miR-4323, hsa-miR-1225-3p, hsa-miR-1343-5p, hsa-miR-4265, hsa-miR-335-5p, hsa-miR-6722-3p, hsa-miR-1909-3p, hsa-miR-4763-3p, hsa-miR-140-3p, hsa-miR-4322, hsa-miR-6803-3p, hsa-miR-873-5p, hsa-miR-218-5p, hsa-miR-642a-5p, hsa-miR-134-3p, hsa-miR-4758-3p, hsa-miR-6721-5p, hsa-miR-192-5p, hsa-miR-4655-3p
